Organism: Homo sapiens
Source: HGNC gene groups

Members (6):
HERC3, HERC6, HERC5, HERC4, HERC1, HERC2

Gene group: HECT and RLD domain containing E3 ubiquitin protein ligases (HERC)
References: PMID:15676274.
Identifier: HGNC group 1885
Parent terms: subgroup of HECT domain containing
